Papillary Neoplasm
Homo sapiens, Harmonizome dataset DisGeNET Gene-Disease Associations

Link: https://www.disgenet.org/browser/0/1/0/C0476073
Set type: disease
Association: gene-disease associations curated from genetic association studies
Measurement: genetic association by data aggregation from genome-wide association and other genetic association studies

Genes (16):
- RET (ret proto-oncogene)
- CTNNB1 (catenin beta 1)
- F9 (coagulation factor IX)
- CCDC6 (coiled-coil domain containing 6)
- WDR11 (WD repeat domain 11)
- KRAS (KRas proto-oncogene, GTPase)
- MUC2 (mucin 2, oligomeric mucus/gel-forming)
- TAS2R38 (taste 2 receptor member 38)
- PRKACB (protein kinase cAMP-activated catalytic subunit beta)
- MLH1 (mutL homolog 1)
- GNAS (GNAS complex locus)
- AKT1 (AKT serine/threonine kinase 1)
- AHR (aryl hydrocarbon receptor)
- PTCH1 (patched 1)
- TP53 (tumor protein p53)
- RNF43 (ring finger protein 43)
